Organism: Mus musculus
Source: Enrichr library TargetScan microRNA 2017
Set type: predicted targets of a microRNA
Resource: http://www.targetscan.org/

Genes (1668):
Slc26a4 Cpeb1 Ywhag Fetub Wnt7b Chsy3 Fam3b Kcnt2 Tmed7 Irs2 Tmx1 Tox Usp7 Wdr7 Pum2 C12ORF43 Uba7 Pak2 Btrc Armc1 Txnip Ipcef1 Arhgap20 Tbx5 TMEM14B
Mtus1 Pgap1 Rpusd1 Srsf12 Thsd7b Trim32 Rapgef1 Ccdc6 Hlcs Rtl8b Igf2bp3 Acsl4 Clspn Snrk Fermt2 Gpam Tdrd7 Erap1 Prpf38b Cenpp Slc7a6 Lactb Tent4a Trim2 Bmpr1b
Naa25 Chst11 Arrdc3 Thsd4 ADH1B Celsr1 Tle4 Rap2b Fam107b Atraid Pde4d Kcng3 Celf5 Isx Sec16a Pagr1a Gpatch8 Ncmap PRAMEF11 Trim67 Heca Ep300 Dpy19l3 Dhx15 Shisa7
Cbfa2t2 Podnl1 Calcr Trim23 Mcl1 Fancd2 Rnf41 Txk Plekha3 ZNF292 Sp6 Atg14 Ercc4 PRAMEF4 Zfp24 Bpnt2 Map1b Cfap44 Ppp1r16b Kcnn1 Apba1 Fgf18 Iqschfp Vav3 Fam171b
Gnao1 Cmtm3 Trpa1 Lmx1a Kndc1 Tsn Nup98 Scamp1 Sh3bgrl2 Atp6v1b2 Arhgef17 Asphd2 Tex11 ZNF483 Il17ra Zbbx Ptpn5 Igsf8 Chd2 Gatm Oxnad1 Prtg Pcdha4 Syt2 Fgfr1
Mib1 B3glct Sfmbt1 Gopc Nrip3 Vcam1 Cxcl12 Prkg2 Cbx5 Mavs Cd52 Aff1 Bhlhb9 Sytl4 Ap3m2 Amfr Foxk2 Kcnip2 Necab1 Zfp326 C18ORF54 Fyb1 Calhm2 Bbx TMEM133
Ccnf Mob3b Arl6ip5 PNLIPRP3 Ccdc169 Mier1 Srd5a2 Stx16 Tmem45a Erich3 Zfp367 Aak1 RNF103-CHMP3 Arl10 Ankrd17 Gpld1 Foxj2 Pmaip1 Pdk3 Snn Olig1 Atp4a Shroom2 Grpel2 Nadk2
Lrrc7 Yap1 Muc15 Entpd7 Scn3b Nhej1 Arfgap3 Dek Gpbp1 Acss2 Fryl Csnk1d Shc4 Pomk Csnk1g1 Aldh1a2 Eif3a Asah2 C20ORF194 Sema3d Fam32a Srbd1 Sptb Slc35d3 Csrnp2
Chmp3 Mbtps2 Rab3a Mtm1 Nfat5 Gria3 C11ORF53 Klf15 Itga6 Phlda1 Tbc1d13 F5 Kras Fbn2 Plekha8 Mapk1ip1l Esr1 Tram2 Sass6 Cdca5 Insl6 Tmem215 Dctn4 Cnnm3 Tbx15
Scn4b Ostm1 Dennd4c Sumo2 Taf7 Alg10 Vcpkmt Tspo2 Cbln2 Kif3c Tmod2 Arhgef7 Cxcl3 Cyp26a1 Scaper Ssx2ip Serpinb8 Eri1 Gpm6a Zfp263 Epop Pmp2 Steap2 Mat1a Slc39a4
Polr3f Gosr1 Sash3 Ocrl Tgoln2 Ccdc125 Rpl36a Zxdc Tmcc2 Cacybp Zbtb44 Tmem167b Ube4a 2900026A02Rik Tmprss11e Dusp8 Ankhd1 Tshz2 Ubqlnl Apc Klhl9 Rad51ap1 Cmtm4 Pafah1b2 Kdsr
Prg4 Akap1 Jag1 Dab2 Golph3l Cldn18 Rcor1 Sash1 Tifab Srgap1 Xpr1 Gid4 Apobec4 Mims2 Lman2l Steap3 Nudt19 HLA-DOA Osbpl5 Cers6 Bmp6 G6pc1 Prkaa2 Zfp532 P2rx7
Gpsm2 Pnn Perp Kcne4 Pnma3 Sorbs1 Wdr26 Rnf138 Trim44 Srf Denr Rhpn2 Psmd5 Il33 Wdr82 Son Myt1l Usp18 Npvf Hycc2 Slco4c1 Tmtc3 Cul5 Ganc Adcy5
Fpr1 Dcbld2 Tex261 Zfp445 Itpripl2 Crem Kcnn3 Foxp1 Zkscan2 Slc39a9 Ankrd28 Art1 Nampt Slc29a3 Naif1 Nars1 Bnc2 Slc23a1 Wdr19 Trpm8 Sema5b Nras Prkg1 Ppp6r3 Gch1
C11ORF16 Pigh Abat Gtpbp4 Reep1 Ptges2 Rab11fip5 Foxp2 Boc Set C17ORF100 Serac1 Cldn2 Lrrtm3 Rin2 LCE2C Zbtb7c Zc3h12b ZNF566 Runx1t1 Fam124a Eif2s2 Cacna1e Rbms3 Themis
Dennd5b St8sia1 Tmem165 Tnrc6c Hdac4 Ptbp2 Thnsl1 Rida Rsad1 Wdr5 Lsamp ZNF275 Sephs1 Cers3 Wasf3 Lrrtm1 Brap Brd4 Fmnl2 Pdia4 Thap11 Cox15 Tab3 Gabrb2 Ccr3
Plpbp Ubn2 C2ORF69 Cyb5r3 Pcdha12 Adamts3 Pim2 Gab2 Agtr1a Tmem154 Nptx1 Add3 NOTCH2NL Ptpdc1 Slc8a3 Fam78a Pcdhac2 Nln Edem3 Pcmtd1 Bcl2l15 St7l Sema4d Rnf222 Msi2
Endod1 C6ORF118 Rundc3a Arhgap5 Hspa13 Zfc3h1 Med13 Foxj3 Casp14 Fam131b Lancl1 C2ORF68 Timm10b Tshz3 L3mbtl3 Zfp217 Minpp1 Scn2a Rtn1 Agpat3 Rsph1 Ivns1abp Lrp1b Mctp2 Oxr1
Ffar4 Chmp1a Cdk13 Setd4 Actn2 Tpmt Lpp Ankrd40 Tmem117 Dmd Rapgef5 Morf4l1 Grb10 Eif1ax Rbm45 SERPINA3 Ddx47 Ints6 Hs6st3 Slc15a5 Papolg Usp32 Lysmd3 Mageh1 Lysmd4
Myo5c Ermn Kit Pclo Edem1 Macc1 Dapk1 Podxl Dpyd E2f5 Ebag9 Mrps23 Phkb Myef2 Usp12 Lrrfip1 Il11 Taf5l Hk2 Mgat4a Smad2 Gabrg1 Foxr2 BAGE4 Htr2a
Chml Rbpms Klhl32 Eogt Rab11fip4 Bbof1 Mbnl3 Sf3b3 Zfp655 Kpna4 Ubqln4 Zfp365 Fat4 Ankle2 Kmt5b KIAA0825 Pdp1 Ppp1r3b KIAA0408 Kcna1 Tom1l2 Ccdc71l Sema3a Mkln1 Coro1c
Brpf3 Disc1 Tnfsf11 Dlgap1 Kazn Gab1 Creb5 Gcgr Tspyl1 Crkl Syt14 Hnrnpm Adgre5 Gldn Agk Anks4b Pcsk5 Stc1 Crebzf Coro2a Abca1 Dgke Vcpip1 Haspin Agpat5
Cbx6 Usp48 DHRS12 Slc8b1 Tmem19 Rab33b Mtr Crip3 Gabrb3 ADH6 Cngb3 Mknk2 Spon1 Znrf3 Tbl1xr1 Crim1 Capn7 Emp2 Kansl3 Med22 Tmprss13 Csf1 Prpf18 Erlin1 Serbp1
Il16 Tchh Tmtc4 Gpc6 Gorab Tenm1 Adat2 Sdc1 Itga2 Gtf3c3 Ppm1e Col4a3 Eya4 Nkain2 Anxa4 G3bp1 Tub Smco4 Casp7 Nexmif Ankrd34b Slc30a7 Gpd1l Ppp3ca Fgf15
Sp3 Wnk1 Ap2b1 Nek1 Rps24 Ptp4a2 Samd4 Dcc Rftn2 Heg1 Rab4a Zfp507 Fam135a Abtb3 Fbxo11 Itgb1 BAGE2 Zfp641 Ung Slc8a1 Fmn1 Frat2 Schip1 Rpl7l1 Nf1
Sox1 Baz2a Plod1 Pcdha9 Sp8 Pcdha11 Slc22a5 Elk4 Tbc1d2b Cdhr1 Pin4 C5ORF58 Fzd4 Fn3krp Tmem64 Pcdh15 Zcchc2 Mcc Scube3 Rhobtb1 Camkk2 Tef Slc16a12 Abcc4 Fzd3
Pals1 Zbtb6 Sostdc1 Vsx2 Rtl8a Rarb Phc3 C8ORF44 Ccdc174 Slc26a2 Plk2 Mcm10 Celf1 Enah Mtf1 Klhl42 Gng12 Osbpl3 Fosl2 C6ORF120 Cadm2 Tnfsf10 C2ORF72 Cep19 Tex22
Zmpste24 Eif4ebp2 Opcml Impact Ccdc34 Ctnnbip1 Cntf Csgalnact2 Tmem92 Nxph1 Uqcrb Nipal2 Sorcs2 Slc12a3 Tm6sf1 Cops2 Enpp4 Ccdc178 Dok3 Fto Phip Jrk Psd2 Etnk1 Vps39
Mettl16 Heatr5b Dicer1 LCE2D Neo1 Rab2a Phka1 Pip4p2 Rabif Opa1 Angel2 Zmat3 Syne2 Ppp1cb Ubap1 Col15a1 Shroom3 Ankrd12 Zfp36l1 Usp24 ADSS Dld Swt1 Pear1 Mgat3
Plekhm3 Gemin8 Cemip C15ORF61 Pitpna Srp72 Tram1 Spag9 Zfp322a Lep Fndc3b Pbx2 Efr3b Rgs17 Zfp518b Sertm1 Gcsh Cpsf6 Nedd4l Socs4 Trappc8 Strn Synj2bp Cysltr2 Usf3
Mfge8 Katnal1 Hkdc1 Stom Amph Ppp1r21 Dsc2 Kcnk10 Ablim2 Clec12b Rbm33 Matcap1 Hnrnpdl Srsf11 SNHG28 Baalc Adam28 Zfp106 Frat1 Marchf5 Papss2 Ncbp1 G6pc2 Prlr Gata4
Terf2ip Meis1 Pkdrej Nap1l4 ASAH2B Ppm1a Txndc5 Cd96 Rag1 Ywhaq C11ORF84 Phtf2 Ptpro Tll1 Otud5 Sp4 Gnb1l Txlng Ppm1b Cdr2 Dntt Tspan2 Pbx3 Unc13c Zbtb1
Vav2 Mars1 Rorc Bicd2 Cd300lg Anks1 Susd6 Apln Mycn Pcdha7 S100pbp Rft1 Zfp512 Yipf6 Stard13 Rybp Ccser1 Tmem47 Riox2 Map3k13 Pou6f1 Tspan14 Stx1b Bckdhb Morf4l2
Dnajb9 Ces4a Nkiras2 Tcf4 Ehhadh Pcdha3 Shisa5 Slc5a12 Ube2g1 Neil2 Ddx60 Kif1b Slc24a4 Dnah8 Myh10 Bdnf Lonrf1 Ube2ql1 Dnajc18 Arhgef3 Sox7 Ctcf Vapa Uhmk1 Pax2
KIAA1147 Upf2 Snx30 Tspan3 Synpo Lrp8 Paqr5 Prdm10 Gpr155 Cybrd1 Mfap4 Sohlh2 Fzd8 Sh3pxd2a Adamts2 Zcwpw1 Upb1 Ccng2 C1qtnf7 Cse1l Gnptab Tgfbr2 Ogdh Zfp185 Rhag
CT47B1 Zmiz1 Fbxl20 Erbin Samtor Exoc2 Prpf4b Bcl2l11 Trim58 Lmnb1 Ric1 Arhgap31 Leprot Rps6ka6 Igsf3 Ankrd13c Gtpbp10 C1ORF21 Rgs2 C3ar1 Hnrnpll TP63 Zfand1 Rere Sdr9c7
Ciao1 Zfp704 Col19a1 Col8a2 Ubr2 Pcdhac1 Efhc2 Mef2d Xylt1 Trmt9b Zfp652 Fam177a Mtmr9 Stk24 Rnf141 Fbxo31 Tcf7l2 Amigo2 Lpcat2 Ctc1 Fam161b Tstd2 Pja2 BAGE3 Spock1
Alpk2 Plpp2 Rfk Tlk2 Crot Ciao2a Cyb5rl Ap3s2 Atxn7l1 Pitpnm2 Msantd4 Col5a2 Sirt7 Dlg3 ZNF25 Nemp2 Zfp740 Glra2 Dtl Akip1 Hsdl2 Fyttd1 Osbpl10 Mtx3 Syngr2
Gna12 Tbr1 Qrsl1 AW554918 Ube2d3 Rab9b Tubb4a Slitrk4 Mrgprx2 TTC30A Pmepa1 Relt Ubox5 Kcnj2 Arap2 Mcph1 Ccbe1 Kcnq1 Sema5a Ensa Pgbd5 USP6 Rrn3 Gpr20 Ccnc
Rab40c Lrguk Gabrp Pdgfd Zfp148 Rbm27 Cldn16 Slc26a9 Cep97 Usp40 Maged1 Nop58 C6ORF223 Fbxl16 Rasa3 Cyp19a1 Cnot8 Dexi Gpx8 Mtmr12 Kank2 Slc5a3 Tmem127 Dhfr Ado
Srrm4 Cep170 Sec24a Bmpr1a Pcdha8 Zswim7 Trmt112 Rell1 Casp3 Paqr3 Tmprss11b Arhgap42 Nr4a3 Kctd10 Rgs7bp Trim26 Txndc16 Wdr72 Psma5 Cxcl2 Myo6 Tmem106b Cyp46a1 Mbtd1 Mmp16
Ip6k3 Arl4a Fkbp1a Snx6 Fst Ralgapa2 Ripply2 Gucd1 Tph2 Chd5 Ulk3 Mrps33 Prpf40a Ythdc1 KIAA0930 Pmel Cds1 Ssh1 Slc19a2 Apaf1 Dynlt3 Snx9 Clcn6 Nrxn1 Pnma5
Tmbim6 Smarcad1 Maff Nucks1 Fbxo28 Atp6ap2 Brwd1 Rnf180 Ralgapb Gucy1a1 Gas7 Pbx1 Map2k7 Cep63 Dnaaf11 Msrb3 Cnga3 Ap3d1 Slc8a2 Ndor1 Tet3 Rbpj Zfp46 Tnip1 Prnd
Plekhb2 Exoc5 Lamc2 U2af1 Chd7 Fech Crocc Rubcn Adgrg3 Wif1 Slc12a6 Hs2st1 Vps26a Hapln1 Ctse Adcy1 Elovl7 Ccr7 Zeb1 Trim9 Pla2g12a CCDC169-SOHLH2 Ptgs1 Nrg1 TTC31
Qki Emc10 Vps37a Scamp5 Faim2 Ccser2 Gen1 Mcm3 Dusp3 Lrrc8c Odam Mbl2 Parp14 Esyt3 Tgfb2 Lcmt2 Socs5 Lratd1 Map3k2 Eml1 Ube2l3 Rnf121 Cnih1 Ublcp1 Lrit3
Cdc25b Tmprss2 Nrg2 Plpp1 Synpo2 Crtam Foxred2 Naa60 Ski Atrnl1 Brwd3 Lgsn Fhip2b Emc4 Stxbp5 Antxr2 C2ORF73 Slc4a10 Smarcc1 Syt6 Klhdc8a Snx18 Dixdc1 Ctnnd1 Sirt3
Clba1 Tmpo Bend4 Syt10 Glyr1 Plaat5 C15ORF52 Rab6b Dpp8 Pigm Cadm1 Ldoc1 Vangl2 Slc35g1 Asf1a Pbrm1 Fam8a1 Ccnjl Enox2 Asah1 T D130043K22Rik Kalrn Atp6v1g1 Amer2
Sh3tc2 Tmem218 Minar1 Glce Dhx33 Timcc Ssr1 Akt1 B4galnt3 Grik3 Mzt1 SLC2A4RG Arhgef9 Hmgb1 Gid8 Cd44 Ube2k Runx2 N4bp1 Pcdha6 Nsg2 C4ORF26 Lrrc27 Lbh Mapk9
Phf21a Nars2 Dcaf7 Fbxo32 Arid1b Ubxn7 Il6st Ppip5k1 Dstyk Fgfr1op2 Cmip Sema3e Pde1b Psme3 Seh1l Alkbh5 Tspan33 Kcnj4 Eno4 Mecp2 Rfesd Cdan1 Pdss2 Psap Sec61a2
Gtpbp1 Erc1 Mrps30 Sp1 H3f3b Lpar1 Commd9 Large1 Senp7 Amot Galnt3 Rab8b Il6ra Abcd3 Trrap Pafah1b1 Ywhab Onecut2 Tecpr2 Rnaseh2c Paip2 Slc16a9 Prrg1 Dennd1b Gpc4
Ammecr1 Dnajc5 Spty2d1 Gabra4 Skil Frem1 Def8 Nova1 Crebrf Atp6v1c1 Ano5 A1cf Mxi1 Ppargc1b Lingo1 Ppp2r1b Mfhas1 Cep44 Mtcl3 Trim65 Xk Adamts17 RBM23 Pdcd2 Glcci1
Etv6 Ptprg Zcchc14 Scg2 Unc5c Cdc73 Naa20 Atp6v1a Bnc1 Flt1 Tppp RNASEH1P1 Kdr Elmod2 Ctif Pla2g5 Tmem42 Cap1 Dph2 Gpr161 Fam81a Pgr Lama4 Hey1 Hmg20a
Rcbtb1 Slc10a4 Peg10 Wwp2 Dhdds Sox13 Rufy4 Ano6 Hmox1 Smndc1 Ntrk2 Tasp1 Fzd5 ISY1-RAB43 Zdhhc6 Bcl11b Creb1 Vcan C9ORF163 Acsl6 Pdp2 Hapln3 Erp44 Zyg11b Arfgap2
S1pr3 Epn2 Ttc21b Tceanc2 Usp37 Vegfa Dsg2 Dennd4b Fstl4 Tmem26 Tnfrsf11a Maml3 Tdrd6 Epha3 Tsfm Ctdspl Gstm5 Arfgef2 Obscn Specc1l Lrrc10 Plpp5 Popdc1 Plpp6 Fam216b
Chl1 Irf4 Slc25a21 Rhbdd1 Rcan2 Rims4 Fam199x Ctns Rfx4 Zbtb26 Dcun1d2 Golm2 Csnk1a1 Rbm12 Fut9 C12ORF76 Zfp879 Col12a1 Ppil2 Nudcd3 Gga2 Gpr137b C2cd2 Slc38a4 Nat2 Slc38a1
Slc6a6 Apbb2 Sqstm1 Zkscan1 Ccny Xiap Pclaf Fbxw4 Mnt Cnot6 Atg12 Kcnd2 Rab39b Pfkfb4 Gnb5 Rnf185 Pcdha2 Epas1 Spcs2 Dyrk1a Pfkp Fndc3a Asph Abl2 Nr5a2
Szrd1 BAGE5 Agmat Ikzf2 Ide Krt73 Prkag2 Klf6 Arb2a Camta1 Pla2g12b C10ORF111 Sim2 Peak1 Kctd12 Gypa Ccer1 Mylip Plin1 Bag1 Eya1 Klf12 Nmt2 Canx Cyld
Derl1 Pdik1l Tafa4 Atxn7l3b Fnip2 Lrch2 Reps2 Cd6 Pou3f2 Grem1 Trp73 Cacnb4 Hmga2 Gabrg2 Hmgn2-ps1 Ppp1r8 Gdap1l1 Ret Sbno1 Tubb1 Adgrf1 Laptm4b Igsf9b Flrt3 Nck2
Dio2 Lin28b Mras Snx3 Tgif2 Ier3ip1 Hipk2 Gabra3 Plet1 Usp47 Thap6 Cyth1 Ano10 Cyfip2 Rab27b Clic5 Sertad2 Foxn3 Psmf1 Tnnc2 C5ORF63 Ubr5 Mb21d2 Actr8 Rabep1
Appl1 Wdr47 Sgip1 C3ORF70 Otulin Fbxo45 Eps15 Zc3h12a Rnf38 CTSV Ncam1 Pde7b C2ORF71 B3gnt3 Pou2f3 Slc4a8 Aqp4 Cdk5r1 Plcb1 Tmem14c Erbb4 Ranbp10 Trim25 Clmn Dpp6
Samd12 Kdm3b Adar Fam117b C22ORF23 Pakap Csnk2a2 Nebl Tsc1 Kcnj14 Glb1l2 Trappc2 Tmem135 Prpf39 Fmr1 Sap25 Trim14 Tgfbr1 Aldh1l1 Mxd3 Tspan5 Zfp516 Tmem200a Trim34a Gpr17
Shisa9 Kbtbd6 Ireb2 Zhx3 Pcdha10 Mical3 Osbpl8 Scoc Dus2 Abcb11 Tmem87b Pabir2 Afap1 Ptgdr Cpeb2 Ubfd1 Ccnd1 Pde1a Pcdha1 Mgam Skp1 Elf2 E2f3 Uck1 Nat1
Krtap13-1 Psd3 Ptk2 Camk2a Cdkl2 Itga10 Rbm12b1 Pkp4 Psd4 Prkcd Oxsr1 Ube2f Ptpn14 Ptpn2 Irx2 Vapb St8sia4 Wdr43 Fbxl15 Il20ra Tenm4 Hnf4g Atp6v0b Cacfd1 Tmem143
Kcnma1 Vgll3 C12ORF49 Ctdspl2 Pcdha5 Prpf38a Nfkb1 Sos1 Mchr1 Lcp1 Gdap2 Upf3b SIAH1 Hoxa1 Map3k3 Dusp16 Cttnbp2nl Ubtd2 Rbbp5 Nxph3 TRIM6-TRIM34 Ptdss2 Gde1 Rgs16 Scn7a Hipk1
Socs6 Arid4b Gria4 Strbp Zxdb Eloa Mdm4 Cpsf2 FAM133A Ggcx Rhod Galntl6 Gpr85 Cpxm2 Pcgf5 Fam53b Il17rd Cnnm1 Alx4 Map2k4 Aco1 Samd8 Arid5b Pmp22 Ttc4
Sox6 Dvl1 Ago4 Trim33 Kif1c Sh2d1b1 Amotl1 Ptprt Ythdc2 Cenpo Ptdss1 Mblac2 Zbtb8b Ccpg1 Ttpal Gxylt1 Sec14l5 Cnot6l Scn1a Leprotl1 Irak2 Mark1 Nhsl1 Bsn Rab43
Wnt4 MCF2L2 C5ORF30 Sting1 Hectd4 Atxn1l Cd99l2 C15ORF38-AP3S2 Gfpt1 Trpc1 ZNF226 Akap13 C10ORF76 Agfg1 Zfp770 Phactr2

Set: mmu-miR-505-3p
